# GOBP_DEVELOPMENTAL_GROWTH_INVOLVED_IN_MORPHOGENESIS

Organism: Homo sapiens
Source: MSigDB 2026.2.Hs, GO biological process

developmental growth involved in morphogenesis

Members (171):
UNC13A, DNM2, DCLK1, PUM2, CTDSPL2, RGMA, ITGA4, GDI1, CYFIP2, RASAL1, NLGN3, JUP, SNX32, ADPRHL1, USP9X, SYT2, ANAPC2, LLPH, CFL1, WNT7B, CLSTN3, WASF1, CDH1, KIF26B, PRICKLE1,
CDH2, PAK1, SEMA3F, SYT1, SEMA6D, SMURF1, PPP3CB, PPP2R3A, POSTN, TNN, CYFIP1, GSK3B, DCC, COBL, ADNP, EDNRA, CTTN, BIN3, EPHA7, PLXNA4, ST8SIA2, SEMA5A, RIMS1, MAP2, S100B,
FGF1, CPNE1, EDN3, SIX1, DISC1, VIM, CXCL12, LIMK1, RAB21, RIMS2, SALL1, BSG, SH3GL2, CTNNB1, ARHGAP4, MESP1, SEMA4D, ABL1, RARG, CACNG7, EDN2, SYT17, SHTN1, POU4F2, ITSN2,
MUL1, RTN4R, NKD1, MIR195, MAP1B, NRP1, FLRT3, BMP4, LHX1, DSCAM, CDKL3, S1PR1, L1CAM, FGF10, NOTCH1, IMPACT, GOLGA4, SLC39A12, ZFYVE27, SEMA6C, SYT3, EDN1, TRPV2, PRKN, VEGFA,
SEMA3A, FGFR2, ULK2, ADCY10, NRN1L, PAFAH1B1, PRKG1, FLRT1, SIN3A, BCL11A, TMEM108, SLIT1, SEMA7A, SEMA3G, MAPT, EFNA5, ALCAM, MAG, APP, SEMA5B, MACF1, ULK1, NEDD4L, ISLR2, BDNF,
CDKL5, MT3, NRP2, TRIM46, MAP3K13, CPNE8, PTPRS, SIX4, ISLR, TSC22D4, BMPR2, FGF13, C9orf72, SLC23A2, SSNA1, SLIT3, SOX9, TWF2, CPNE5, OLFM1, RNF6, CDK5, TRPC5, NRCAM, AUTS2,
NRN1, SLC9A6, APOE, OSTN, RTN4, SLIT2, PLAA, PLXNA3, KIAA0319, EIF2AK4, CPNE6, SYT4, CLASP2, NPR2, DIP2B, SPP1, CPNE9, RUFY3, NTN1, RNF157, MEGF8

Exact source: GO:0060560
